GO term: midbrain dopaminergic neuron differentiation
Species: Macaca mulatta
Database: Gene Ontology annotations
Description: The process in which a relatively unspecialized cell acquires the specialized features of a midbrain dopaminergic neuron.
Identifier: GO:1904948
Synonyms: DA neurogenesis from midbrain floor plate; mDA neuron differentiation; midbrain DA neurogenesis; midbrain dopaminergic neuron production
Parent terms: is a central nervous system neuron differentiation; is a dopaminergic neuron differentiation; part of midbrain development
Aspect: biological process
Evidence codes: IEA electronic annotation

Genes annotated directly: involved in, IEA (8):
- CTNNB1 (catenin beta 1)
- LMX1A (LIM homeobox transcription factor 1 alpha)
- RAC1 (Rac family small GTPase 1)
- WNT1 (Wnt family member 1)
- WNT2 (Wnt family member 2)
- WNT3 (Wnt family member 3)
- WNT5A (Wnt family member 5A)
- WNT9B (Wnt family member 9B)
